Organism: Schizosaccharomyces pombe
Source: PomBase single-locus phenotype annotations

Genes whose perturbation gives this phenotype (1):
- bgs1 (primary septum and spore wall linear 1,3-beta-glucan synthase catalytic subunit Bgs1): bgs1-191 (amino_acid_mutation, Not assayed or wild type, microscopy) PMID:10545452

Phenotype: inviable elongated tetranucleate aseptate vegetative cell
A cell morphology phenotype in which a vegetative cell is inviable, elongated, has no septum, and contains four nuclei.
Identifier: FYPO:0006630
Synonyms: elongated tetranucleate aseptate inviable vegetative cell; inviable elongated tetranucleate aseptate cell during vegetative growth; lethal; elongated tetranucleate aseptate vegetative cell
Parent terms: is a inviable elongated multinucleate aseptate vegetative cell; is a elongated tetranucleate vegetative cell
